microRNA set: CYP1A1
Species: Homo sapiens
Database: miEAA, NPInter mature

microRNAs (4):
- hsa-miR-3168
- hsa-miR-150-3p
- hsa-miR-3065-3p
- hsa-miR-96-3p
